Compound: pantoprazole
Species: Homo sapiens
Database: DSigDB
Evidence: PubChem bioassay activity

Targets (4):
- AHR (aryl hydrocarbon receptor): AhR Potency (uM) 13.3332 uM
- MAPT (microtubule associated protein tau): Potency 25.1189 uM
- NFE2L2 (NFE2 like bZIP transcription factor 2): Ratio Potency (uM) 22.8157 uM
- VDR (vitamin D receptor): Potency 39.8107 uM
